# PMC4067916 F1

Organism: Homo sapiens
Source: Enrichr library PFOCR Pathways 2023
Set type: genes read from a pathway figure of a published paper
Resource: https://pfocr.wikipathways.org/

Genes (9):
LATS1, AREG, LATS2, MST1, TAFAZZIN, GLI2, FRMD6, SAV1, CCN2

Study: PMC4067916
